mir370
Homo sapiens, Harmonizome dataset GeneRIF Biological Term Annotations

microRNA 370. microRNAs (miRNAs) are short (20-24 nt) non-coding RNAs that are involved in post-transcriptional regulation of gene expression in multicellular organisms by affecting both the stability and translation of mRNAs. miRNAs are transcribed by RNA polymerase II as part of capped and polyadenylated primary transcripts (pri-miRNAs) that can be either protein-coding or non-coding. The primary transcript is cleaved by the Drosha ribonuclease III enzyme to produce an approximately 70-nt stem-loop precursor miRNA (pre-miRNA), which is further cleaved by the cytoplasmic Dicer ribonuclease to generate the mature miRNA and antisense miRNA star (miRNA*) products. The mature miRNA is incorporated into a RNA-induced silencing complex (RISC), which recognizes target mRNAs through imperfect base pairing with the miRNA and most commonly results in translational inhibition or destabilization of the target mRNA. The RefSeq represents the predicted microRNA stem-loop. [provided by RefSeq, Sep 2009] (NCBI Entrez Gene Database, 442915)

Set type: biological term
Association: gene-biological term associations from literature-supported statements describing functions of genes
Measurement: association by literature curation

Genes (10):
MIR370 LIN28A TGFBR2 CPT1A NF1 IL6 MIR122 ENG FOXM1 FOXO1
